Gene list: T-Cell Receptor and Co-stimulatory Signaling(Homo sapiens)
Species: Homo sapiens
Database: Harmonizome dataset WikiPathways Pathways 2014
Link: http://www.wikipathways.org/instance/WP2583_r84488
Set type: pathway

Genes (32):
AKT1, CALM1, CALM2, CALM3, CD28, CD8A, CD8B, CSNK1A1, CTLA4, DYRK1A, DYRK2, FYN, GSK3A, GSK3B, IL2, ITK, LCK, LOC100996919, NFATC2, NFKB1, NFKBIA, NRON, PDCD1, PDK1, PLCG1,
PPP3CA, PRKCA, PTEN, PTPN6, RASA1, RASGRP1, ZAP70
